# GOBP_REGULATION_OF_TOLL_LIKE_RECEPTOR_SIGNALING_PATHWAY

Organism: Homo sapiens
Source: MSigDB 2026.2.Hs, GO biological process

regulation of toll-like receptor signaling pathway

Members (42):
- TYRO3 (TYRO3 protein tyrosine kinase)
- PDPK1 (3-phosphoinositide dependent protein kinase 1)
- GPS2 (G protein pathway suppressor 2)
- CCDC134 (coiled-coil domain containing 134)
- CD300LF (CD300 molecule like family member f)
- CD36 (CD36 molecule (CD36 blood group))
- MFHAS1 (multifunctional ROCO family signaling regulator 1)
- LGR4 (leucine rich repeat containing G protein-coupled receptor 4)
- SARM1 (sterile alpha and TIR motif containing 1)
- MIR146A (microRNA 146a)
- GFI1 (growth factor independent 1 transcriptional repressor)
- TGFB1 (transforming growth factor beta 1)
- SIRAL1 (SIR2 antiphage like 1)
- IRF1 (interferon regulatory factor 1)
- RNF115 (ring finger protein 115)
- S100A9 (S100 calcium binding protein A9)
- OTUD4 (OTU deubiquitinase 4)
- APP (amyloid beta precursor protein)
- GPR108 (G protein-coupled receptor 108)
- IRF7 (interferon regulatory factor 7)
- LRCH4 (leucine rich repeats and calponin homology domain containing 4)
- CD300A (CD300a molecule)
- IRAK3 (interleukin 1 receptor associated kinase 3)
- TASL (TLR adaptor interacting with endolysosomal SLC15A4)
- SMAD6 (SMAD family member 6)
- HSP90B1 (heat shock protein 90 beta family member 1)
- LRRC14 (leucine rich repeat containing 14)
- SMURF1 (SMAD specific E3 ubiquitin protein ligase 1)
- ARRB2 (arrestin beta 2)
- BIRC3 (baculoviral IAP repeat containing 3)
- MIR17 (microRNA 17)
- GDI1 (GDP dissociation inhibitor 1)
- CACTIN (cactin, spliceosome C complex subunit)
- BIRC2 (baculoviral IAP repeat containing 2)
- SMURF2 (SMAD specific E3 ubiquitin protein ligase 2)
- S100A8 (S100 calcium binding protein A8)
- YWHAE (tyrosine 3-monooxygenase/tryptophan 5-monooxygenase activation protein epsilon)
- NFKBIL1 (NFKB inhibitor like 1)
- IKBKB (inhibitor of nuclear factor kappa B kinase subunit beta)
- NLRP2B (NLR family pyrin domain containing 2B)
- SMPDL3B (sphingomyelin phosphodiesterase acid like 3B)
- MIR19A (microRNA 19a)

Exact source: GO:0034121
